COPII-coated ER to Golgi transport vesicle
Arabidopsis thaliana, Gene Ontology annotations

A vesicle with a coat formed of the COPII coat complex proteins. The COPII coat complex is formed by the Sec23p/Sec24p and the Sec13p/Sec31p heterodimers. COPII-associated vesicles transport proteins from the rough endoplasmic reticulum to the Golgi apparatus (anterograde transport).

Identifier: GO:0030134
Synonyms: COPII-associated ER to Golgi transport vesicle; COPII-associated vesicle; COPII-coated vesicle
Parent terms: is a coated vesicle
Child terms with annotated genes: ER to Golgi transport vesicle membrane (32)
Aspect: cellular component
Evidence codes: IBA biological aspect of ancestor; IDA direct assay; TAS traceable author statement

Genes annotated directly (3):
- AT1G08400 (RINT-1 / TIP-1 family): located in, TAS PMID:23025793
- p24beta2 (emp24/gp25L/p24 family/GOLD family protein): is active in, IBA | located in, IDA PMID:22577184
- p24delta5 (emp24/gp25L/p24 family/GOLD family protein): is active in, IBA | located in, IDA PMID:22577184

Genes annotated directly: is active in, IBA (15):
- AT2G03290 (emp24/gp25L/p24 family/GOLD family protein)
- AT3G59500 (Integral membrane HRF1 family protein)
- PDIL5-4 (PDI-like 5-4)
- AT3G29070 (emp24/gp25L/p24 family/GOLD family protein)
- AT1G26690 (emp24/gp25L/p24 family/GOLD family protein)
- AT1G69460 (emp24/gp25L/p24 family/GOLD family protein)
- AT3G10780 (emp24/gp25L/p24 family/GOLD family protein)
- AT1G50950 (protein disulfide-isomerase 5-like protein (DUF1692))
- AT1G22200 (Endoplasmic reticulum vesicle transporter protein)
- PDIL5-3 (PDI-like 5-3)
- AT1G57620 (emp24/gp25L/p24 family/GOLD family protein)
- AT1G14010 (emp24/gp25L/p24 family/GOLD family protein)
- AT2G03040 (emp24/gp25L/p24 family/GOLD family protein)
- AT1G09580 (emp24/gp25L/p24 family/GOLD family protein)
- AT3G22845 (emp24/gp25L/p24 family/GOLD family protein)

Further genes annotated to more specific terms (32):
SEC22, AT2G31710, AT1G05780, CEF, NPSN11, AT3G63460, AT4G32640, MEMB12, AT5G47480, AT2G21630, AT2G30050, AT3G23660, SGR4, AT4G01810, SAR1B, AT5G47490, MEMB11, VTI13, AT1G18830, AT5G52270, NPSN13, GC6, AT2G27460, NPSN12, AT3G01340,
AT4G14160, AT1G05520, AT5G43670, SAR2, VTI1B, SARA1A, ERMO2
